Gene-disease associations from all sources, text mining included, DisGeNET
Organism: Homo sapiens
Each line gives the genes, then the name.

VSX1 -> Empty Sella Syndrome, Primary
VSX1 -> Empty Sella Syndrome, Secondary
GPT, SHH, SMC4, UCN3 -> Empyema, Pleural
ORI6 -> Enamel caries
LRP6, BCL2L14 -> Enamel defects
TGFB1, AGER, CCN2, PDPN, PART1 -> Encapsulating Peritoneal Sclerosis
SDC1 -> Encapsulation reaction
ACTB, HLA-A, POTEF -> Encephalitis Lethargica
CCR5, CXCR3, CXCL10, CXCL9, CXCL11 -> Encephalitis caused by tick-borne encephalitis virus
PVR -> Encephalitis, Polio
CCR5, OAS1, IRF3, MMP9 -> Encephalitis, West Nile Fever
CASP3, IFNG, TP53 -> Encephalitozoonosis
TMEM70 -> Encephalocardiomyopathy, Mitochondrial, Neonatal, Due To Atp Synthase Deficiency
FLVCR2, TTLL5 -> Encephaloclastic Proliferative Vasculopathy
FGFR1, KRAS, NF1, IKBKG, FRS2 -> Encephalocraniocutaneous lipomatosis
SH2D3C -> Encephalomyelitis, Eastern Equine
ND3, LINC01672 -> Encephalomyelopathy
SLC12A5 -> Encephalopathy of Prematurity
FGF2, FGF13, VEGFA, IL17RA, IL17RC -> End stage COPD
LRP2, MCF2L, LRRK2 -> End stage Parkinson's disease
HGF, SARS1, SARS2 -> End stage lung disease
HSD11B2, KLK1, MTHFR, MYH9, APOL1 -> End stage renal disease due to hypertension
ATP7B -> Endemic Tyrolean Infantile Cirrhosis
TG, DICER1, EDN1 -> Endemic goiter
FZD1 -> Endemic osteoarthritis
CFH -> Endocapillary glomerulonephritis
PRF1 -> Endocarditis enterococcal
CDKN2A, H3P10 -> Endocervical Adenocarcinoma, Usual Type
SEC14L2 -> Endocervical adenocarcinoma in situ
MKI67, PDXP, MIB1 -> Endocervical polyp
CCL2 -> Endocervicitis
TP63 -> Endocrine Breast Diseases
REN, ATP1A1, CACNA1D, KCNJ5 -> Endocrine hypertension
CILK1 -> Endocrine-Cerebroosteodysplasia
CILK1 -> Endocrine-cerebro-osteodysplasia syndrome
AFP, GSTA1 -> Endodermal sinus tumor of ovary
CRP -> Endogenous endophthalmitis
VHL, EPO -> Endolymphatic sac tumor
PTEN -> Endometrial Cyst
KIT, PDGFRA -> Endometrial Small Cell Carcinoma
